Set: Microcystic adnexal carcinoma
Species: Homo sapiens
Database: Enrichr library Rare Diseases GeneRIF Gene Lists
Set type: genes associated with a disease
Resource: https://www.ncbi.nlm.nih.gov/gene/about-generif

Genes (14):
CDKN2A CDKN2B CLDN4 ETV6 GATA3 KRT15 KRT5 NES NGFR NTRK3 PHLDA1 S100A6 TP53 TP63
